Organism: Canis lupus familiaris
Source: Gene Ontology annotations
Aspect: cellular component
Evidence codes: IBA biological aspect of ancestor; IEA electronic annotation

Genes annotated directly (3):
- CDK2AP1 (cyclin dependent kinase 2 associated protein 1): part of, IEA
- GATAD2B (GATA zinc finger domain containing 2B): part of, IEA
- RBBP4 (RB binding protein 4, chromatin remodeling factor): part of, IEA

Genes annotated directly: part of, IBA; IEA (10):
MTA2, CHD3, GATAD2A, HDAC1, CHD5, CHD4, MTA1, HDAC2, A0A8I3Q0G1, MBD3

GO term: NuRD complex
An approximately 2 MDa multi-subunit complex that exhibits ATP-dependent chromatin remodeling activity in addition to histone deacetylase (HDAC) activity, and has been shown to establish transcriptional repression of a number of target genes in vertebrates, invertebrates and fungi. Amongst its subunits, the NuRD complex contains histone deacetylases, histone binding proteins and Mi-2-like proteins.
Identifier: GO:0016581
Synonyms: NRD complex; nucleosome remodeling and histone deacetylation complex
Parent terms: is a histone deacetylase complex; is a transcription regulator complex; is a CHD-type complex
